Organism: Homo sapiens
Source: Probes & Drugs

Targets (11):
- HTT (huntingtin): biochemical pActivity 4.45
- USP2 (ubiquitin specific peptidase 2): biochemical pActivity 4.85
- FFP: biochemical pActivity 4.9
- KMT2A (lysine methyltransferase 2A): biochemical pActivity 4.62
- PTPN11 (protein tyrosine phosphatase non-receptor type 11): biochemical pActivity 4.95
- MEN1 (menin 1): biochemical pActivity 4.62
- LMNA (lamin A/C): biochemical pActivity 4.45
- NPSR1 (neuropeptide S receptor 1): biochemical pActivity 4.9
- MAPT (microtubule associated protein tau): biochemical pActivity 4.75
- ALDH1A1 (aldehyde dehydrogenase 1 family member A1): biochemical pActivity 5.35
- HPGD (15-hydroxyprostaglandin dehydrogenase): biochemical pActivity 4.55

Compound: PD227294
